GO term: protease inhibitor complex
Species: Homo sapiens
Database: Gene Ontology annotations
Description: A heterodimeric protein complex that contains a protease inhibitor and a protease; formation of the complex inhibits protease activity.
Identifier: GO:0097179
Parent terms: is a peptidase inhibitor complex
Child terms with annotated genes: serine protease inhibitor complex (6)
Aspect: cellular component
Evidence codes: IDA direct assay; IMP mutant phenotype; IPI physical interaction

Genes annotated directly (6):
- CARD16 (caspase recruitment domain family member 16): part of, IDA PMID:11432859
- CASP1 (caspase 1): part of, IMP PMID:11432859
- CASP7 (caspase 7): part of, IPI PMID:11257230
- MMP2 (matrix metallopeptidase 2): part of, IPI PMID:12032297
- TIMP2 (TIMP metallopeptidase inhibitor 2): part of, IPI PMID:12032297
- XIAP (X-linked inhibitor of apoptosis): part of, IPI PMID:11257230

Further genes annotated to more specific terms (6):
KLK8, PLAT, PLAU, SERPINA5, SERPINB6, SERPINE1
